dolichyl diphosphate biosynthetic process
Gallus gallus, Gene Ontology annotations

The chemical reactions and pathways resulting in the formation of dolichyl diphosphate, a diphosphorylated dolichol derivative.

Identifier: GO:0006489
Synonyms: dolichyl diphosphate anabolism; dolichyl diphosphate biosynthesis; dolichyl diphosphate formation; dolichyl diphosphate synthesis
Parent terms: is a phospholipid biosynthetic process; part of dolichol-linked oligosaccharide biosynthetic process
Aspect: biological process
Evidence codes: IEA electronic annotation

Genes annotated directly (2):
- NUS1 (NUS1 dehydrodolichyl diphosphate synthase subunit): involved in, IEA
- DHDDS (dehydrodolichyl diphosphate synthase subunit): involved in, IEA
